Organism: Xenopus laevis
Source: Gene Ontology annotations
Aspect: biological process
Evidence codes: IEA electronic annotation

Genes annotated directly (1):
- helb.L (helicase (DNA) B L homeolog): acts upstream of or within, IEA

GO term: regulation of DNA double-strand break processing
Any process that modulates the frequency, rate or extent of DNA double-strand break processing.
Identifier: GO:1903775
Parent terms: is a regulation of DNA metabolic process
Regulates: regulates DNA double-strand break processing
